# spindle midzone

Organism: Homo sapiens
Source: Harmonizome dataset GO Cellular Component Annotations 2015
Set type: cellular component

The area in the center of the spindle where the spindle microtubules from opposite poles overlap. (Gene Ontology, GO_0051233)

Genes (25):
- MAP9 (microtubule associated protein 9)
- CTTN (cortactin)
- UNC119 (unc-119 lipid binding chaperone)
- PLK1 (polo like kinase 1)
- CENPE (centromere protein E)
- OR2A4 (olfactory receptor family 2 subfamily A member 4)
- AURKA (aurora kinase A)
- APP (amyloid beta precursor protein)
- RCC2 (regulator of chromosome condensation 2)
- AURKB (aurora kinase B)
- AURKC (aurora kinase C)
- PKP4 (plakophilin 4)
- EML1 (EMAP like 1)
- CTDP1 (CTD phosphatase 1)
- RACGAP1 (Rac GTPase activating protein 1)
- ARL8B (ARF like GTPase 8B)
- CDC6 (cell division cycle 6)
- ARL8A (ARF like GTPase 8A)
- CAMK2B (calcium/calmodulin dependent protein kinase II beta)
- CENPV (centromere protein V)
- MAP10 (microtubule associated protein 10)
- KIF14 (kinesin family member 14)
- CDC42 (cell division cycle 42)
- GEM (GTP binding protein overexpressed in skeletal muscle)
- BUB1B (BUB1 mitotic checkpoint serine/threonine kinase B)

Link: http://amigo.geneontology.org/amigo/term/GO:0051233
